ZIC1 (Zic family zinc finger 1)
Homo sapiens, ChEA3 tissue library, urinary

Content: genes co-expressed with the factor in samples of this tissue

Co-expressed genes (300):
SRRM4, FAM9A, BIN2P2, ZFP91-CNTF, PABPC3, NACA4P, GFRAL, TUBB8, RP11-78H18.2, DMRTC1B, RPSAP25, HMGB1P17, SC22CB-1E7.1, CTC-479C5.11, RP11-636N17.1, RP11-413E6.11, RP11-392C20.1, AC079112.1, KCNA4, RP11-361M4.1, EIF3EP1, RP11-804M7.2, RP11-185N2.1, NF1P12, CTD-2269E23.2,
RP11-347H15.2, GS1-590J6.2, XTBD1P1, BCL2L2-PABPN1, SUPT20HL2, TGIF1P1, RPL37AP8, RP11-1217F2.1, SDAD1P2, AKIRIN2P1, RP11-753E22.2, BORCS7-ASMT, RPSAP11, AC017079.3, RAD23BP2, RP11-478H16.1, KASH5, RBMX2P2, CTB-95D12.1, DMRTC1, ACTG1P9, IRAK1BP1, RP11-77P16.1, CLIC1P1, UBA52P6,
RPL5P29, VTA1P2, API5P1, RP11-252I13.1, ST13P18, CCT4P1, RP3-417G15.1, EEF1GP3, RP6-204F4.2, RP11-154D3.1, OR7A17, THAP12P1, RP11-543E8.2, NUCLEOLINP2, RP11-344H11.5, RP11-8J9.5, YBX1P6, ANP32BP1, CYCSP1, RP11-529G21.3, TBCAP1, SP3P, AC104076.2, CCNQP2, RP4-764D2.1,
CYCSP29, RP3-514P16.1, CAP1P2, ATP2B3, DPP3P2, RP11-307I14.2, RP11-638O6.1, BMI1P1, RP11-215P8.1, DDX10P2, RPL36AP6, CTD-2313D3.1, RP4-570O12.2, NPM1P2, AC006445.6, HNRNPA1P18, RP11-538P18.1, RP11-572M11.2, CCT5P1, RP11-347C18.1, CFL1P4, EIF4BP7, HNRNPA1P64, DAZAP2P1, RP3-426I6.2,
RPS7P11, RP11-536C10.11, RPSAP31, VPS35P1, AC114755.4, RPS4XP6, RNF103-CHMP3, SSX13P, RP11-396C23.3, SSX2B, RPS4XP10, AC068137.13, CTD-2410N18.5, AC013470.6, RPL34P27, RPS7P6, EEF1A1P7, PLEKHA3P1, RP11-178L8.1, RP11-574F21.3, RP11-110J1.2, RP4-791C19.1, PTBP1P, AC099535.4, RP5-836E8.1,
RPSAP28, EXOC5P1, HSPD1P8, RP11-344L21.1, RPLP1P11, RP11-407P2.1, CTD-2122P11.1, PTMAP8, RP11-166J22.1, USP9YP21, AC021021.1, RP11-147K6.2, CTC-512J14.7, RP11-129H15.4, RP11-446E9.1, NACA3P, ACTR3P3, RP1-179P9.3, H3-5, PRR13P4, CHRNA2, ACTG1P17, RPL10P1, RAP1BP1, RPS16P9,
HNRNPA3P2, RPS23P7, KMT5AP1, RPL17P20, RP4-775C13.1, RPL5P3, RPL35P5, RIOK3P1, NUCKS1P1, RP11-204K16.1, RP5-1068B5.1, BTF3L4P3, RP11-386M24.4, NPM1P49, AC079248.1, RP11-351I24.3, EEF1A1P27, RP3-510O8.3, RP11-388B24.4, BTBD6P1, HOXB13, LETM1P2, CTB-85P21.1, RP3-393P12.1, ATP5PBP7,
SUCLA2P3, RPS4XP21, RP11-815I9.5, SSX2, RPL7P5, ACTBP11, ZSWIM5P3, RPS15AP9, RP11-106D4.3, RP4-803A2.1, PTP4A1P2, PABPC1P10, PCNPP3, RP11-359B20.1, CHCHD4P4, SETP2, RPL24P4, RP11-51O6.1, PFN1P1, RPL29P24, RP11-482L11.1, RPS8P6, AC108039.1, RP11-104D3.2, RP11-32B5.1,
CTD-2061E19.1, RP11-369G6.2, RPS8P3, AL138479.3, RP1-146I3.1, VDAC1P5, SNRPCP8, RP11-7D5.2, RP1-182O16.1, HNRNPA1P46, EEF1A1P16, GAPDHP44, AC005795.1, MRPL2P1, RP11-548K12.2, HSP90AA6P, AL121578.7, RP11-126D17.1, EIF5P1, AC010095.6, POTEKP, HNRNPA1P43, RP11-420L9.2, GPX6, RP11-471G13.2,
HLA-F, RP13-75G22.1, RP11-490K7.1, RP11-313E4.1, RP4-673D20.6, PFN1P10, CROCCP1, RP11-814E24.1, RP6-29D12.3, AC009263.2, AP000593.5, TMSB10P2, EEF1A1P38, ELL2P1, DHX9P1, RP11-676M6.1, MTND5P10, EEF1A1P12, RP4-796I17.5, RP11-618P17.4, UBBP3, ANP32BP3, RPS19P1, HMGN2P22, RP1-136J15.5,
TIMCCP1, NUS1P1, PLA2G7, WASF4P, BRD7P5, RP11-295H24.3, CTD-2179L22.1, PRKXP1, RP11-123M21.2, EIF1P7, RP11-329A14.2, RP11-343B5.1, RPL4P4, RP11-229A12.2, RPL17P51, UBE2HP1, RP11-305L7.5, RP3-486I3.4, EIF4A1P10, RPL21P13, FRG1, CHCHD3P3, RPL4P3, UBBP4, RPL18P13,
MTRNR2L13, EEF1A1P29, AC009413.2, ACTG1P21, RBM8B, RPS4XP3, THAP12P9, RP11-829H16.2, PTMAP1, CTC-308K20.4, HTR1E, STK24P1, CACNA1F, CTC-756D1.1, RPL7AP38, RP11-352B15.5, CTC-398G3.2, PTGES3P1, FAM120C, RAP1AP, RP11-241J12.3, RP1-91J24.1, RP4-580O19.2, RP11-96C23.12, CACNG3
